microRNA set: GPD1L
Species: Homo sapiens
Database: miEAA, miRTarBase mature

microRNAs (4):
hsa-miR-210-3p, hsa-miR-181a-5p, hsa-miR-142-3p, hsa-miR-21-5p
